Organism: Homo sapiens
Source: miEAA, GO Annotations indirect mature

microRNAs (9):
hsa-miR-155-5p hsa-miR-186-5p hsa-miR-193b-3p hsa-miR-22-3p hsa-miR-296-5p hsa-miR-34a-5p hsa-miR-766-3p hsa-miR-877-3p hsa-miR-93-3p

microRNA set: mammary gland duct morphogenesis (GO:0060603)
